Thyroid hypoplasia
Homo sapiens, Human Phenotype Ontology gene annotations

Developmental hypoplasia of the thyroid gland.

Identifier: HP:0005990
Synonyms: Hypoplastic thyroid; Small thyroid gland
Parent terms: is a Aplasia/Hypoplasia of the thyroid gland

Genes with this phenotype in their diseases (23):
- TSHR (thyroid stimulating hormone receptor): Hypothyroidism due to TSH receptor mutations (ORPHA:90673, occasional); Thyroid hypoplasia (ORPHA:95720, very frequent)
- LHX4 (LIM homeobox 4): Hypothyroidism due to deficient transcription factors involved in pituitary development or function (ORPHA:226307, frequent)
- GLI3 (GLI family zinc finger 3): Pallister-Hall syndrome (ORPHA:672, occasional)
- ADAMTSL1 (ADAMTS like 1): Microcephaly-facial dysmorphism-ocular anomalies-multiple congenital anomalies syndrome (ORPHA:521445, frequent)
- TCOF1 (treacle ribosome biogenesis factor 1): Treacher-Collins syndrome (ORPHA:861, occasional)
- POLR1B (RNA polymerase I subunit B): Treacher-Collins syndrome (ORPHA:861, occasional)
- POU1F1 (POU class 1 homeobox 1): Hypothyroidism due to deficient transcription factors involved in pituitary development or function (ORPHA:226307, frequent)
- HESX1 (HESX homeobox 1): Hypothyroidism due to deficient transcription factors involved in pituitary development or function (ORPHA:226307, frequent)
- NSDHL (NAD(P) dependent 3-beta-hydroxysteroid dehydrogenase NSDHL): CHILD syndrome (OMIM:308050, occasional)
- TRHR (thyrotropin releasing hormone receptor): Resistance to thyrotropin-releasing hormone syndrome (ORPHA:99832, frequent)
- LHX3 (LIM homeobox 3): Hypothyroidism due to deficient transcription factors involved in pituitary development or function (ORPHA:226307, frequent)
- IRS4 (insulin receptor substrate 4): hypothyroidism, congenital, nongoitrous, 9 (OMIM:301035, 9/17)
- KMT2D (lysine methyltransferase 2D): choanal atresia-athelia-hypothyroidism-delayed puberty-short stature syndrome (OMIM:620186, 1/9)
- POLR1C (RNA polymerase I and III subunit C): Treacher-Collins syndrome (ORPHA:861, occasional)
- GNB2 (G protein subunit beta 2): neurodevelopmental disorder with hypotonia and dysmorphic facies (OMIM:619503, 1/12)
- PAX8 (paired box 8): hypothyroidism, congenital, nongoitrous, 2 (OMIM:218700, 4/5); Thyroid hypoplasia (ORPHA:95720, very frequent)
- TSHB (thyroid stimulating hormone subunit beta): Isolated thyroid-stimulating hormone deficiency (ORPHA:90674, very frequent)
- PROP1 (PROP paired-like homeobox 1): Hypothyroidism due to deficient transcription factors involved in pituitary development or function (ORPHA:226307, frequent)
- DUOX2 (dual oxidase 2): Genetic transient congenital hypothyroidism (ORPHA:226316, very rare)
- SLC26A4 (solute carrier family 26 member 4): Thyroid hypoplasia (ORPHA:95720, very frequent)
- KAT6B (lysine acetyltransferase 6B): Blepharophimosis-intellectual disability syndrome, SBBYS type (ORPHA:3047, frequent)
- POLR1D (RNA polymerase I and III subunit D): Treacher-Collins syndrome (ORPHA:861, occasional)
- NKX2-5 (NK2 homeobox 5): hypothyroidism, congenital, nongoitrous, 5 (OMIM:225250)

Genes in whose patients this phenotype was looked for and not seen (1):
- TSHR : hypothyroidism due to TSH receptor mutations (OMIM:275200, 0/3)
